Organism: Homo sapiens
Source: ChEA3 tissue library, cervix
Content: genes co-expressed with the factor in samples of this tissue

Co-expressed genes (300):
RP11-392P7.1, LDHBP1, RP11-123M21.2, RPL10AP3, APELA, HSPA8P1, RPL18AP16, PDZD9, CTD-2036J7.1, ZG16, MAEL, HSPE1P7, HSP90AB4P, RP11-22C11.1, AC069154.4, UNC13C, UBBP2, SYCP1, PGAM1P5, ACSM2A, FTH1P1, TRIM60, ITPRID1, RPL21P50, RPS18P1,
EIF4A1P13, RP11-91P24.1, CXCR3, RPL31P7, GIMAP5, CLPS, A1CF, ST13P19, RPL23AP38, GTF3AP2, UBA52P8, FAM204BP, RP11-262M14.2, RPL23AP86, RP11-546B8.5, RP11-229A12.2, CTD-2347I17.1, LRTM2, AC073464.11, ST13P11, AK4P6, OR6K4P, CR1L, TXNP7, RP11-699A7.1,
TRAV12-3, RP11-319C21.1, HSPE1P18, AC002486.2, PPP1R12BP1, RGS22, RP11-883G10.1, RP11-8P13.1, RPL3P11, CCL3L1, HTR3E, LRRC37A14P, AP001258.5, RP11-560I19.2, YES1P1, CYCSP20, SERPINI2, SDHCP4, RGPD4, RP4-799P18.5, PPIAP23, RPSAP1, RP11-114M5.1, CD300LD, RP11-555K12.1,
RPL12P8, UNC79, AC090286.2, HSPD1P2, RPL36AP45, RP11-759L5.2, RPL3P5, AC097523.1, TWF1P1, EEF1GP5, RPL10P15, DCHS2, HNRNPA1P21, SPATA9, RP11-367G18.2, RPS12P18, RPL21P132, SKP1P1, IHO1, RP11-294O2.1, RP3-393E18.1, PBLD, RP13-582O9.6, RP11-624J6.2, RP11-113C12.2,
TERF1P5, KLKB1, AC005086.1, HNRNPA3P10, G6PC2, RP11-366M4.2, AC004453.8, RP11-153M3.1, NT5C3AP1, ERICH6B, RP11-368M16.3, AC016894.1, AC015688.3, SERPINE3, RP11-177B4.1, CYP19A1, RP11-218F4.2, KIRREL3, AC006445.7, AC011380.8, HESX1, RP11-466F5.4, TMEM236, MROH8, RP11-403P14.1,
PACRG, CCL8, SLC51A, ACTL11P, RSAD2, SCN4B, TNNI1, RP11-221H10.2, HTRA4, RP11-234A1.1, RPS12P21, RP1L1, CD72, AC007272.3, CRTAM, GPR12, RP11-146N23.1, MYCT1, TRGV5, RP1-89D4.1, TNFSF11, CTD-2510F5.6, STAR, CACYBPP2, RPS8P3,
POU5F1, RPL30P12, RPL21P110, CCDC62, ETV7, LAT2, C12orf76, AC073610.5, MSANTD1, RP11-73B8.1, TXNP3, PIPSL, ST8SIA5, RPL34P1, PROX2, MORN1, RP11-612J15.3, PXT1, RPL23AP59, DEFB1, RGSL1, GBP4, SLC51B, AC005752.10, HYPK,
RPL5P17, SPATA1, RPS4XP2, CFAP221, AL049794.1, ARHGAP42P5, NCF1B, WDR83, SEPTIN4, RP11-522B15.1, RP11-26H16.1, RP3-406A7.3, RP1-228H13.1, OR7D2, RPL5P22, KLRF1, HNRNPA1P3, SLC24A2, AC092798.2, RPL31P61, RP11-30B1.1, A1BG, TXNP4, MPLKIP, RP11-382N13.1,
TRIM73, CTD-2192J16.15, P2RX5-TAX1BP3, SLC35G6, PLA2G2C, RPL21P42, RP11-490K7.1, GCSAM, KIR3DX1, HSP90AA2P, PTMAP2, EFCAB5, MTERF4, SPATA6L, GBA3, FFAR4, CTC-451P13.1, AGMO, FCGR1CP, XXBAC-BCX360G3.2, XXBAC-BPG554J19.2, PTMAP8, NPHS1, SLA2, CXCL10,
RBP7, CPA6, HSP90AA4P, RNASE3, RPL7P6, ADGRD2, RPL21P13, C1orf56, FAR2P3, ASCL2, RPL7P44, PRSS55, RABL2A, RP11-347C18.1, GOLGA8S, ESR2, PSPN, DCDC2B, EFHC2, RP3-522P13.1, BSPRY, HYKK, SHC1P2, MTCO1P14, RP11-383F6.1,
ZNF169, FTH1P12, SELE, BBIP1, RPL7P23, ZNF563, RPS6KL1, HMSD, TSPAN10, SPESP1, RP11-496H15.2, CLIC4P1, TMC4, ISG20, IL15, CTD-2073O6.1, SHC4, CTB-47B11.1, ACHE, SAP30BP, AC091654.7, PLA2G7, COA8, GRM6, RBM48,
LILRB1, UBE3D, RP4-682C21.2, CCR5, MZB1, DNAAF1, PROCA1, FBXO27, CLNK, CCL7, SLC26A8, DRC9, RP11-274E7.2, UBBP4, RP11-153I24.5, RPS3AP43, BMP8B, CMKLR1, TOGARAM2, ACP6, SGTB, SLC26A3, NPAP1, CENATAC, PCDHGB8P

Transcription factor: ONECUT3 (one cut homeobox 3)
